Relations of Saccharomyces cerevisiae NOT3 in curated interaction databases, through Pathway Commons

NOT3 interacts with CCR4 (IntAct/BioGRID) [PMID 10490603, 18467557, 29158339]; CYB5 (IntAct) [PMID 16554755]; DSN1 (BioGRID) [PMID 21107429]; FAS1 (IntAct) [PMID 16429126]; GBP2 (IntAct) [PMID 16429126]; LSM2 (IntAct/BioGRID) [PMID 18467557]; LSM5 (IntAct/BioGRID) [PMID 10900456]; MPD2 (BioGRID) [PMID 22875988]; POP2 (IntAct/BioGRID) [PMID 9463387, 10490603, 18467557]; RPL10 (IntAct) [PMID 16429126]; RPL27A (IntAct) [PMID 16429126]; RPL5 (IntAct) [PMID 16429126]; RPL7A (IntAct) [PMID 16429126]; RPS13 (IntAct) [PMID 16429126]; SSA1 (IntAct) [PMID 19536198, 23217712]; SSA2 (IntAct) [PMID 16429126, 19536198]; TAF1 (BioGRID) [PMID 22875988]; TAF13 (BioGRID) [PMID 10864925]; XRN1 (IntAct) [PMID 16429126].
NOT3 is affected by magnesium(2+) (IntAct) [PMID 14681455, 15196896].
NOT3 is in a complex with CCR4 (IntAct) [PMID 14681455, 15196896]; POP2 (IntAct) [PMID 14681455, 15196896].